Organism: Mus musculus
Source: Mouse Genome Informatics, Mammalian Phenotype annotations of single-gene genotypes

Genes whose perturbation gives this phenotype (11):
- Cd274 (CD274 antigen): Cd274<tm1Lpc>/Cd274<tm1Lpc> PMID:18490751
- Cxcr3 (C-X-C motif chemokine receptor 3): Cxcr3<tm1Wwh>/Cxcr3<tm1Wwh> PMID:15152045
- Lsm3 (LSM3 homolog, U6 small nuclear RNA and mRNA degradation associated): Lsm3<em1Caox>/Lsm3<em1Caox> PMID:29706547
- Marchf5 (membrane associated ring-CH-type finger 5): Marchf5<tm1a(EUCOMM)Wtsi>/Marchf5<+> PMID:26246171
- Otud3 (OTU domain containing 3): Otud3<em1Nju>/Otud3<em1Nju> PMID:32679077
- Pias1 (protein inhibitor of activated STAT 1): Pias1<tm1Kes>/Pias1<tm1Kes> PMID:15311277
- Rnf122 (ring finger protein 122): Rnf122<em1Caox>/Rnf122<em1Caox> PMID:27506794
- Tlr3 (toll-like receptor 3): Tlr3<tm1Flv>/Tlr3<tm1Flv> PMID:18490751
- Trim40 (tripartite motif-containing 40): Trim40<em1Caox>/Trim40<em1Caox> PMID:29117565
- Usp21 (ubiquitin specific peptidase 21): Usp21<tm1.1Jhy>/Usp21<tm1.1Jhy> PMID:24493797
- Ythdf3 (YTH N6-methyladenosine RNA binding protein 3): Ythdf3<em1Caox>/Ythdf3<em1Caox> PMID:30591559

Further genes annotated to more specific terms (21):
Ceacam1, Dpp4, Fgl2, Havcr2, Igdcc4, Il1b, Kctd9, Mmp9, Ncr1, Nfkb1, Oasl1, Olah, Peli3, Pla2g2d, Rnf144b, Socs1, Tmprss2, Trim13, Trim29, Ube2s, Uggt1

Phenotype: decreased susceptibility to Riboviria infection induced morbidity/mortality
decreased likelihood that an organism will display the expected moribund state caused by a Riboviria iinfection or from components of or toxins produced by a virus from this Realm
Identifier: MP:0031023
Synonyms: increased resistance to Riboviria infection induced morbidity/mortality; reduced sensitivity to Riboviria infection induced morbidity/mortality
Parent terms: is a decreased susceptibility to viral infection induced morbidity/mortality; is a decreased susceptibility to Riboviria infection
Child terms with annotated genes: decreased susceptibility to Picornaviridae infection induced morbidity/mortality (8); decreased susceptibility to Togaviridae infection induced morbidity/mortality (2); decreased susceptibility to Flaviviridae infection induced morbidity/mortality (1); decreased susceptibility to Orthomyxoviridae infection induced morbidity/mortality (5); decreased susceptibility to Coronaviridae infection induced morbidity/mortality (5)
